microRNA set: CCAGGAG
Species: Rattus norvegicus
Database: miEAA, miRBase Seed family mature

microRNAs (1):
rno-miR-665
